# PRDM12 (PR/SET domain 12)

Organism: Homo sapiens
Source: ChEA3, ARCHS4 co-expression library
Content: the 300 genes whose expression follows the factor's most closely across public RNA-seq samples

Co-expressed genes (300):
CCDC154, MAEA, GLI1, NTN5, CHRND, CDH15, MYOG, FGFR4, DNM1P24, KAZALD1, RPL18AP14, ICE2P1, PITX3, FAM238A, STAC3, BARHL1, BHLHE22, UBXN2B, IFNNP, GNRH1, RPS6P7, MRPL40, RPL30P10, TP53AIP1, RAB26,
SFTPA3P, TTL, FBXL8, SKP2, ARK2C, RPL35AP19, TIGD5, SRP54, CROCCP4, GAPDHP17, YME1L1, SHMT2, RAPSN, NRTN, MSLNL, CDK4, WFIKKN1, PKDCC, EEF2K, RPS10P21, ZNF705B, CBX2, RABL6, B3GAT3P1, DMPK,
CNTN2, TSPY18P, TSPY19P, RPS23P3, FAIM, FOXD2, NKX1-1, RPL12P5, PXMP2, SOX12, ZNF493, ATOH8, SOX3, NCKAP5L, NOP56P2, SLC25A20P1, CHD7, HES6, SHD, TRMT112P5, DNASE1L2, GNAS, GGCX, KREMEN2, RPL3P13,
SRGAP1, RPS2P35, MAP6, FNDC5, FBLL1, XKR4, USP9YP26, OR5BN1P, METTL5, RPS23P8, CDH12P1, CDH12P3, ARID4B, CEP290, UCHL1, PITPNM3, NES, RPL9P18, SSTR5, SLC35E1, CSNK1E, SAMD11, RPSAP13, PRR25, WSCD1,
RPL17P12, CHRNG, IGF2, IER5L, SULT1E1, CFAP251, MOV10L1, CCR10, KIF26A, VN1R83P, FEM1A, BRICD5, NOS1, SALL4, ZNF618, DOK7, RAB11FIP3, ARHGEF25, CDH12P4, RPS23P2, ATF6, FOXO6, RPS15AP24, PTMS, ARHGEF10,
MYOD1, STOX2, TRIM41, MEST, CBX8, RECQL4, MTND4LP20, MAP1B, STMN2, HTATSF1P1, SPSB4, ACP4, WNT1, WIZP1, MSANTD3-TMEFF1, ZBTB46, RPS2P4, ZBTB45, ZSWIM4, EFNA3, IL27RA, LINGO1, DPYSL5, UBE2F, SMUG1P1,
ZNF704, HAGHL, RNF225, GPR153, WBP1LP4, TRIM7, KLHL29, EFCC1, ZNF446, RHBDL3, VASH2, TMC5, PCBP4, SPAG1, RPS2P55, DPYSL4, MCRIP2, DTX3, MAGED4B, PBX2P1, LTB4R2, HTR3E, SLC60A2P1, TUBA1A, HEYL,
NOVA2, P2RX6, APC2, RPL7P9, PRSS55, GDF11, PTOV1, PHF21B, ABHD17AP6, TEX2, EPHA5, GBX2, RPS15AP12, CIMAP1B, MAMSTR, RPL37, CRMP1, HOMER1, TIGD2, EYA2, FOXD1, LIN7A, CSNK1D, IGLV3-32, FITM1,
LRFN4, CDT1, DDAH2, AGPAT4, RPL7P13, TMEM201, FGF19, IL31RA, DOT1L, GNG3, EPHA7, TRAF4, FAM90A21P, NR2F1, NPIPP1, SOX8, CLCN5, MARS1, EME2, KRTAP5-6, RPS13P2, NOVA1, CAPN6, OR6L2P, NTNG1,
BHLHE23, UPF3B, KIAA1614, ZBTB39, GAS1, TSPAN9, ZFPM1, RPS18P12, LLGL1, SLITRK1, CRB2, SINHCAFP3, HS6ST2, FGFBP3, COG8, RPL21P112, NOG, CBX4, GRIN2D, TMEM121, NUBPL, NOTCH4, FBXO10, SORCS1, TMEM169,
RPSAP26, ACTG1P13, NHLH2, GDAP1L1, MYT1, RPL7P47, SDK2, RTF1, ABAT, TFAP2A, RPSAP17, UFSP1, NXPH4, ZNF771, DRAXIN, RPS2P52, RPL36AP21, PLEKHH3, SLITRK5, VIPR2, PKMYT1, ACOT13, GPC2, TUBBP2, ZNRF2P3,
RAB4A, WDR5, SARM1, ZNF556, AUTS2, GAB4, SLF2, RPL35AP3, ADAMTS14, RPL13AP2, RCOR2, MFN1, NGFR, AMH, NELL1, PCGF2, MEGF10, OS9, INA, PKN3, RPL7A, TSPAN18, GNB1, IRX5, BPNT1
